Set: plastid-encoded plastid rna polymerase complex b
Species: Homo sapiens
Database: Harmonizome dataset COMPARTMENTS Text-mining Protein Localization Evidence Scores
Description: A plastid-encoded DNA-directed RNA polymerase complex that resembles eubacterial multisubunit RNA polymerases with a core composed of alpha, beta, and beta-prime subunits. An additional subunit, a sigma factor, is required for promoter recognition. PEP-B is distinguished from PEP-A by its sensitivity to the antibiotic rifampicin. PEP-B is found in both etioplasts and chloroplasts, but is the predominate form in etioplasts. It forms the core of the PEP-A form; the conversion from PEP-B to PEP-A occurs during chloroplast maturation. (Gene Ontology, GO_0000344)
Set type: cellular component
Association: protein-cellular component associations from automated text-mining of biomedical literature
Measurement: association by text-mining

Genes (88):
LDHB, PGM1, PEPD, PGM2, ACP1, CNDP2, LDHA, PGM3, MPI, IDH1, PGD, AK1, LAP3, GLO1, SORD, OR1E1, SHMT2, ITPA, ENO1, AK2, AK3, OR4Q3, GPT2, ESD, IDH2,
PTER, OR5AC2, INPP5J, PNP, PEBP1, OR1J2, GLA, HEXA, GBA2, GSR, CKB, PIGC, SART1, GPI, FUCA1, AFM, HAGH, PAX9, PRTN3, PKM, ADK, GUK1, SHMT1, MDH1, ACO2,
HBD, GPD2, LALBA, A2M, GART, TPI1, TGM1, GANC, VPS11, SCN2A, GAPDH, GPT, ENO2, ABHD14A, PGK1, RAP1B, ADH1A, HBB, CFB, ME1, GPANK1, FGF19, FH, ACO1, STAB2,
ADA, CA2, SOD2, ALDH2, GC, MMP11, ACP2, CLPP, DSPP, GRN, G6PD, B2M, HPX
